Organism: Canis lupus familiaris
Source: Gene Ontology annotations
Aspect: molecular function
Evidence codes: IBA biological aspect of ancestor; IEA electronic annotation

Genes annotated directly (2):
- CRHBP: enables, IEA; IBA
- CRHR1: enables, IBA; IEA

GO term: corticotropin-releasing hormone binding
Binding to corticotropin-releasing hormone, a polypeptide hormone involved in the stress response. It is released by the hypothalamus and stimulates the release of corticotropin by the anterior pituitary gland.
Identifier: GO:0051424
Synonyms: corticoliberin binding; corticotropin-releasing factor binding; CRF binding; CRH binding
Parent terms: is a peptide hormone binding
